negative regulation of programmed cell death (GO:0043069)
Caenorhabditis elegans, WormEnrichr library GO Biological Process AutoRIF Predicted zscore

Set type: genes predicted for the term from their co-expression with genes already linked to it

Genes (200):
aat-3, aex-3, agr-1, aipr-1, arrd-4, ast-1, atf-7, B0198.3, bam-2, bug-1, C05E11.3, C14A11.2, C17H11.6, C29H12.6, C32D5.7, C33A11.2, C33A12.4, C35E7.4, C46H11.10, cah-2, cdka-1, ceh-31, ceh-34, ceh-58, ceh-6,
cest-19, che-2, ckr-2, cls-3, cmk-1, coel-1, cpna-5, ctbp-1, cutl-26, daf-19, dct-1, ddr-2, dip-2, dlg-1, dma-1, dmsr-6, dop-5, dsh-1, dyf-1, egl-27, egl-30, ehs-1, ephx-1, exc-7, F07A5.4,
F07C6.4, F10E7.9, F20C5.6, F21C10.3, F26F12.3, F28E10.1, F32D1.3, F33G12.6, F38B6.6, F38B7.3, F43G6.8, F45E1.1, F47G4.4, F49E8.6, F53C11.5, F53C3.4, F53C3.5, F54B11.5, F54C8.6, F54E4.3, F57A8.1, fbxa-24, flcn-1, flp-15, fmil-1,
frm-7, gcy-19, gid-2, gogo-1, gpb-1, gpcp-1, gpr-158, grk-1, H10E21.5, hlh-30, hst-3.2, igcm-4, jip-1, jnk-1, K02A6.3, K04F10.2, K05F1.6, K09F5.6, K10C3.4, kal-1, kvs-2, ldb-1, let-526, lgc-4, lgl-1,
lim-4, lin-17, lin-23, lin-28, lin-59, M01B2.10, M02E1.1, M03C11.1, madd-4, magi-1, mapk-15, max-1, mbk-2, mcp-1, mfsd-6, miz-1, mob-3, ncam-1, nhr-1, nhr-20, nhr-274, nhr-4, nhr-44, nlr-1, nrx-1,
olrn-1, pac-1, pha-4, pkc-1, plx-2, pmk-2, pmk-3, ppk-2, pros-1, ptp-3, qui-1, R04E5.8, R05G6.10, R06C1.6, rab-11.1, rab-28, rbf-1, ret-1, rgs-1, rgs-6, ric-19, rig-1, sad-1, scpl-3, skn-1,
sma-9, smp-1, snt-4, sol-1, sup-12, sup-37, syd-1, syd-9, T01D3.3, T12A7.2, T28B11.1, T28B8.1, tbb-4, tbx-2, tex-2, tig-2, tol-1, ttx-1, ttyh-1, twf-2, unc-108, unc-115, unc-14, unc-16, unc-2,
unc-3, unc-30, unc-34, unc-41, unc-53, unc-73, unc-79, unc-86, unc-94, vab-1, vab-15, vab-3, W03G11.4, W06H8.6, Y102A11A.9, Y17G9B.8, Y43F8C.3, Y50D7A.8, Y54G2A.26, Y73F8A.5, Y97E10AR.1, zag-1, ZC443.3, zfp-1, ZK287.1
